Organism: Mus musculus
Source: MSigDB 2026.2.Mm, Mammalian Phenotype Ontology

Members (16):
- Ptk7 (PTK7 protein tyrosine kinase 7)
- Gsdme (gasdermin E)
- Fgfr3 (fibroblast growth factor receptor 3)
- Eya1 (EYA transcriptional coactivator and phosphatase 1)
- Spry2 (sprouty RTK signaling antagonist 2)
- Cdkn1b (cyclin dependent kinase inhibitor 1B)
- Jag2 (jagged 2)
- Hes1 (hes family bHLH transcription factor 1)
- Nog (noggin)
- Nr2f1 (nuclear receptor subfamily 2, group F, member 1)
- Vangl2 (VANGL planar cell polarity 2)
- Notch1 (notch 1)
- Emx2 (empty spiracles homeobox 2)
- Chd7 (chromodomain helicase DNA binding protein 7)
- Hes5 (hes family bHLH transcription factor 5)
- Map3k1 (mitogen-activated protein kinase kinase kinase 1)

Gene list: MP_INCREASED_COCHLEAR_OUTER_HAIR_CELL_NUMBER
increased number (or more than the expected 3 rows) of the columnar outer hair sensory cells of the organ of Corti
Exact source: MP:0004401
